# WIZ (WIZ zinc finger)

Organism: Homo sapiens
Source: ChEA3 tissue library, brain
Content: genes co-expressed with the factor in samples of this tissue

Co-expressed genes (300):
MARCKSL1, KHSRP, YBX1, EEF2, FSCN1, GNB2, TTYH3, H1-10, FUS, CSNK1E, SMARCA4, HNRNPUL1, NOP53, ATXN2L, ILF3, RPL28, PPDPF, DPYSL5, TUBB2B, MIDN, CFL1, SLC25A6, SF3A2, PLPPR3, FASN,
RNF44, PTBP1, DBN1, TCF3, PTMS, TRIM28, SMARCD1, RGMA, MLLT1, RPL18, GNAI2, RPS17, PCBP1, U2AF2, SBK1, MTA1, EIF4A1, SCRIB, PCBP2, CACNG4, BAG6, MAZ, NES, LMNB2, RALY,
DPYSL4, PRMT1, IGDCC3, RPL11, PLXNA1, DLGAP4, UBE2I, HNRNPM, RPL24, KDM6B, FADS2, TKT, SF1, SRRM2, PABPC1, PRRC2A, MEX3A, RPSA, RPS16, PPP1R14B, RPL10A, AGRN, FBRSL1, DTX4, KHDRBS1,
TNRC18, GPC2, CTDNEP1, PCGF2, H3-3A, RPL22, HCFC1, RPL6, MACROH2A2, NOTCH3, APC2, RPL8, RPL32, RPLP2, DDR1, FOXP4, EFNA2, FBXL19, RPS2, TSPAN18, NR2F1, CTB-63M22.1, BRD2, RPL37, RPL30,
ADAMTS7, RPL36, TTYH1, MSI1, RPS23, ARHGAP33, RPL19, PHB2, RPL35, HS6ST1, POU3F2, RPS20, HMGN1, NOTCH1, CHD4, RP11-621K7.1, AKT1, CD24, GOLGA2P7, STRN4, RPS21, CNTFR, FAU, KDELR1, IGF2BP1,
SRSF9, RPL14, LLGL1, DOT1L, PABPN1, SF3A1, RPL7A, RPS13, RPS29, RPS26, RPL27, VANGL2, HNRNPA3, SF3B4, VARS1, RPS15, RPL12, TBC1D16, RPL13, CDK16, LRP5, RABL6, HNRNPAB, RPS24, RP11-452G18.2,
B4GALNT4, SEMA6C, REPIN1, RPL4, CELF3, CDC34, SEPTIN9, CNOT12, ADGRG1, RPS10, HMGA1, AP3D1, TMEM132A, AC010970.2, ZFAND3, UBA52, FBL, HES4, GATAD2A, RPL13A, COTL1, SZRD1, BTF3, RPL38, DCHS1,
EWSR1, GANAB, LTBP4, NACA, RP11-864N7.2, RPS12, RPS9, RPL17, ZMIZ1, RCOR2, RPL26, RP11-36C20.1, HDGF, RPS12P5, PBX2, DPYSL3, PLXNB2, GPRASP3P1, CACNA1H, MBD3, TUBB3, IGFBP2, LMNB1, RPS28, PRKCSH,
NUCLEOLIN, OAZ1, CBX1, ZNF90, FAM171A2, SAFB, NECTIN1, ATF4, RPS8, LRP3, RANBP1, EIF3F, HSF1, EPHB2, RPS7, IGLON5, SOX2, SLC25A3, MGAT4B, MIF, RPL31, ISYNA1, TMEM259, DMPK, SRM,
ACIN1, RP11-57A19.4, EIF5A, FAM110A, PCBP4, PPP4C, SMARCB1, CSNK1G2, RPL18A, UBTF, TCP10L3, SRC, HNRNPD, RPL27A, AC018738.2, PPP1R18, MTA2, FZD2, PDAP1, RAI1, RP11-456P18.2, RPS5, RPL35A, MMP15, CDH24,
TRIR, CENPV, PLCG1, AC090498.1, CYTH2, APH1A, PKN1, METRN, LRRC75A, PSMD3, ARHGDIA, ZNF428, NR2F2, UBE2S, FBRS, DCAF15, SDF4, CELSR2, NELFB, PHC2, RAVER1, AC006386.1, AC012005.1, CBARP, ZNF512B,
MZT2B, SSBP4, LRRC4B, SH3GL1, C1QBP, VCP, MAPKAPK2, ACTG1, PTPRS, FZR1, RP11-302I18.1, STK40, NKX1-1, SREBF2, ARVCF, NCK2, ABL1, SERF2, CLTA, ZNF703, B4GALT2, KDM4B, VAV2, DAG1, PFN1
